# Pseudohypoaldosteronism, Type II

Organism: Homo sapiens
Source: DisGeNET, all sources
Class: Disease or Syndrome

Score 0.3 or more (10):
- KLHL3 (kelch like family member 3)
- WNK1 (WNK lysine deficient protein kinase 1)
- WNK4 (WNK lysine deficient protein kinase 4)
- NR3C2 (nuclear receptor subfamily 3 group C member 2)
- GNAS (GNAS complex locus)
- SCNN1A (sodium channel epithelial 1 subunit alpha)
- SCNN1B (sodium channel epithelial 1 subunit beta)
- SCNN1G (sodium channel epithelial 1 subunit gamma)
- STX16 (syntaxin 16)
- GNAS-AS1 (GNAS antisense RNA 1)

Score 0.1 to 0.3 (2):
CUL3, SLC12A3

Score below 0.1, mostly text-mined (15):
REN, PIEZO2, OSR1, PHA2A, STK24, KCNJ1, PRKN, SLC26A4, SLC12A2, CLDN8, RAPGEF5, KLHL2, STK39, MUL1, CBLL2

UMLS: C1449844
